GO term: regulation of ATP biosynthetic process
Species: Danio rerio
Database: Gene Ontology annotations
Description: Any process that modulates the frequency, rate or extent of ATP biosynthetic process.
Identifier: GO:2001169
Synonyms: regulation of ATP anabolism; regulation of ATP biosynthesis; regulation of ATP formation; regulation of ATP synthesis
Parent terms: is a regulation of purine nucleotide biosynthetic process; is a regulation of ATP metabolic process
Regulates: regulates ATP biosynthetic process
Child terms with annotated genes: regulation of mitochondrial ATP synthesis coupled proton transport (3); negative regulation of ATP biosynthetic process (2)
Aspect: biological process
Evidence codes: IEA electronic annotation

Genes annotated directly (1):
- pid1 (phosphotyrosine interaction domain containing 1): involved in, IEA

Further genes annotated to more specific terms (3):
- atp5if1a (ATP synthase inhibitory factor subunit 1a)
- atp5if1b (ATP synthase inhibitory factor subunit 1b)
- atpsckmt (fATP synthase c subunit lysine N-methyltransferase)
